Organism: Mus musculus
Source: Enrichr library TargetScan microRNA 2017
Set type: predicted targets of a microRNA
Resource: http://www.targetscan.org/

Genes (1842):
2900026A02Rik, A1cf, Aacs, Aagab, Aak1, Aar2, Aass, Abcb8, Abcb9, Dcc, Abcd3, Abcg4, Abhd13, Abhd15, Abhd18, Abhd2, Abl2, Ablim1, Abtb1, Abtb2, Acbd5, Acer2, Ackr3, Acsl3, Actbl2,
Actc1, Acvr2b, Adam22, Adamts14, Adamts15, Adamts3, Adamtsl1, Adcy1, Adcy9, Adcyap1r1, Adgrg2, Adgrg3, Adgrg6, Adra1a, Adra2b, Afap1, Aff1, Aff4, Afg1l, Agbl5, Agfg1, Agpat5, Agps, Ahi1, Ahr,
Aipl1, Ajuba, Ak1, Ak4, Ak7, Akap14, Akap5, AKR1B15, Akr1d1, Akt1, Alcam, Aldh16a1, Aldh18a1, Aldh1a2, Aldh3a2, Aldh5a1, Amfr, Ammecr1, Amot, Amotl1, Anapc16, Angel2, Ank, Ank2, Ankle1,
Ankrd34a, Ankrd35, Ankrd44, Ankrd50, Ankrd6, Anks1b, Ano3, Antxr2, Ap1g1, Ap3d1, Apba1, Aplf, Apln, Aplp2, Appl1, Arb2a, Arcn1, Arel1, Arf3, Arfgef1, Arfgef2, Arg1, Arhgap26, Arhgap28, Arhgap29,
Arhgap42, Arhgap6, Arhgef12, Arhgef28, Arhgef5, Arhgef6, Arhgef7, Arid2, Arl13b, Arl14ep, Arl3, Arl6ip5, Armc10, Arpp21, Arrb1, Arrdc3, Art1, Arx, As3mt, Asb13, Asb7, Ascc3, Ash1l, Ash2l, Asxl1,
Asxl3, Atad2, Atg12, Atg2b, Atm, Atmin, Atoh8, Atp10d, Atp1b3, Atp2c1, Atp5f1c, Atp5mc3, Atp6v0c, Atp6v1a, Atp6v1c1, Atp6v1g1, Atp7b, Atrnl1, Rad54l, Atxn1, Atxn1l, Atxn2, Atxn3, AW554918, Azin1,
B3galnt2, B3gat3, B4galt4, B4galt6, Bach2, BAGE2, BAGE3, BAGE4, BAGE5, Barhl1, Basp1, Baz2a, Bcar1, Bcas1, Bcat1, Bcl10, Bcl11b, Bcl2l11, Bcl2l15, Bcl2l2, Bcr, Bdp1, Bend3, Blk, Bltp3b,
Bmi1, Bmper, Bmpr1a, Bnc2, Borcs6, Bpifa2, Bpnt2, Bptf, Brd1, Brip1, Brwd1, Bsn, Bst2, Btbd9, Btg1, BTN2A1, Btn2a2, C10ORF105, C11ORF45, C11ORF54, C14ORF166, C15ORF52, C16ORF58, C16ORF72, C17ORF100,
C17ORF102, C1galt1, C1ORF21, C1ORF216, C1ORF43, C1qtnf3, C20ORF24, C21ORF91, C22ORF46, C2ORF71, C2ORF88, C3ORF58, C3ORF62, C5ORF24, C5ORF63, C6ORF132, C6ORF141, C6ORF62, C7ORF57, C9ORF170, Ca13, Ca2, Cacna1b, Cacna1c, Cacna1g,
Cacnb4, Cadm1, Calb1, Calcr, Calm1, Calm3, Calml4, Caln1, Calu, Camk2d, Camk2n1, Camkk2, Camkv, Camsap1, Camta1, Caprin1, Card6, Carns1, Caskin1, Casp2, Casr, Cbl, Cbx2, Cbx7, Ccbe1,
Ccdc126, Ccdc141, Ccdc142, Ccdc181, Ccdc186, Ccdc198, Ccdc3, Ccdc33, Ccdc50, Ccdc71l, Ccdc91, Ccdc93, Ccer1, Ccm2l, Ccn4, Ccnb1, Ccnd2, Ccng2, Ccnyl1, Ccpg1, Ccr6, Ccsap, Ccser2, Cct6a, Cd109,
Cd19, Cd1d1, Cd2, Cd300lf, Cd44, Cd81, Cd84, Cd86, Cd93, Cdc14a, Cdc42se1, Cdc50a, Cdcp1, Cdh13, Cdh23, Cdh3, Cdh6, Cdhr1, Cdhr3, Cdk1, Cdk14, Cdk16, Cdk6, Cdkal1, Cdkn1b,
Cdr2, Cdrt4, Celf1, Celf4, Celf5, Celf6, Cenpp, Cep135, Cep164, Cep20, Cep85l, Cers6, CES2, Cfl2, Cggbp1, Chchd4, Chdh, Chmp5, Chmp7, Chn2, Chrna3, Chrna4, Chst1, Chst8, Ciao3,
Ciapin1, Cilk1, Cisd2, Ckap4, Clcn5, Clcn6, Cldn10, Cldn12, Cldn4, Clec12b, Clec16a, Clec1b, Clec4d, Clic6, Clmn, Clmp, Clstn1, Clvs1, Cmklr1, Cmpk2, Cmtm4, Cnot6l, Cnot8, Cnr2, Cntnap3,
CNTNAP3B, Cntrl, Cog5, Col19a1, Col4a4, Col6a6, Commd2, COMMD3-BMI1, Cops2, Coq9, Coro2b, Cox8c, Coxfa4, Cpeb2, Cplx2, Cpne6, Cpox, Crb2, Creb1, Creb3, Creb5, Crebbp, Crim1, Cripto, Crk,
Cryba4, Cs, Csmd1, Csnk1d, Csnk1g1, Ctdspl, Ctdspl2, Cul2, Cul4a, Cul4b, Cux1, Cwf19l2, Cx3cr1, Cxcl14, CXORF21, Cyb561d1, Cyfip2, Cyld, Cyp1a1, CYP2D6, Cyp2u1, Cys1, Cysltr2, Cyth1, Cyth3,
Dab2ip, Dact1, Dag1, Dcaf12, Dcaf8, DCANP1, Dck, Dclk1, Dclre1b, Dcp1a, Dcx, Ddah1, Ddx4, Ddx54, Dennd1b, Dennd4b, Desi2, Dgkd, Dgke, Dgki, Dhcr24, Dhrs11, Dio2, Dip2a, Dkk1,
Dlat, Dlg2, Dap3, Dlx1, Dmac1, Dmrt2, Dmrta2, Dmwd, Dnah11, Dnah14, Dnaja2, Dnajb9, Dnajc11, Dnajc3, Dnajc9, Dnal1, Dnhd1, Doc2a, Dock3, Dph2, Dpy19l1, Dpy19l4, Dpyd, Drp2, Dram2,
Drd4, Dsc2, Dse, Dsn1, Dtnbp1, Dusp16, Dusp3, Dusp4, Dvl3, Dyrk2, E2f1, E2f3, Eaf1, Ears2, Eda, Edc3, Edn1, Ednrb, Eeig2, Eepd1, Efna5, Efnb1, Efr3a, Egf, Egr4,
Ehd4, Ehhadh, Ei24, Eid1, Eif1ax, Eif2a, Eif2s2, Eif4b, Eif4ebp2, Eif5, Elac1, Elac2, Elavl1, Elavl3, Elf3, Elf4, Elf5, Elfn2, Elk4, Eloc, Elovl1, Elovl4, Eml4, Enkur, Enox2,
Enpp1, Enpp3, Enpp4, Enpp5, Ensa, Entpd7, Entrep1, Entrep2, Epb41, Epb41l4b, Epdr1, Epha10, Epha3, Epha5, Epm2a, Epn2, Erbb4, Erc1, Ercc4, Ercc8, Ermap, Ermp1, Erp27, Esrrg, Etf1,
Etv1, Evi5, Evl, Exog, Eya1, Eya4, F2rl1, F8, Faim2, Fam114a2, Fam120aos, Fam13b, Fam174b, Fam199x, Fam20c, Fam8a1, Fan1, Fat2, Fat3, Faxc, Fbxl18, Fbxl20, Fbxo11, Fbxo22, Fbxo32,
Fbxw7, Fcrla, Fermt3, Fgd6, Fgf1, Fgf12, Fgf14, Fgf23, Fgf7, Fgf9, Fgfr2, Fibp, Fign, Fli1, Flrt2, Flrt3, Flvcr1, Fmn1, Fmn2, Fmnl3, Fmo2, Fn1, Fnbp1l, Fnip2, Foxo1,
Foxp2, Frmpd4, Fryl, Fut4, Fzd4, Fzd8, GABPAP, Gabra2, Gabra5, Gabrb2, Galnt10, Galnt6, Gas7, Gask1b, Gata3, Gatad2b, Gatd1, Gbe1, Gcg, Gcsam, Gcsh, Gdap1, Gdf11, Gfra1, Ggcx,
Ghr, Gimap6, Gimap8, Gins3, Gins4, Gipc2, Git1, Git2, Gja3, Gk5, Glp1r, Glrx, Gltpd2, Glul, Glyat, Cycs, Gm13377, Gmeb2, Gna13, Gnai1, Gnb4, Gnl1, Gnl3l, Gnptab, Golga3,
Golga7b, Gpam, Gpat4, Gpc6, Gpd1l, Gpm6b, Gpn1, Gpn3, Gpr108, Gpr12, Gpr173, Gpr26, Gpr52, Gprc5a, Gpt2, Gramd2b, GRAPL, Grb10, Grhl2, Grid1, Grid2ip, Grik3, Grin2a, Grina, Grk3,
Grsf1, Gsdmc, Guca1b, Gucy1a1, Gucy1b1, Gxylt1, H1f0, H6pd, Habp4, Hacd4, Haus2, Haus5, Hdac11, Hdac5, Hdx, Heph, Hhat, Hid1, Hif1an, Hk1, Hmbox1, Hmg20a, Hmgb2, Hmgb3, Hnmt,
Hnrnpa0, Hnrnph1, Hnrnph2, Hnrnpm, Hook3, Hoxa7, Hoxd11, Hrct1, Hs2st1, Hs6st3, Hsdl1, Hspb8, Hunk, Hycc2, Hyou1, Ica1l, Icmt, Icosl, Idh1, Iffo2, Ift46, Igf1r, Igf2bp1, Igf2bp2, Igfbp4,
Igfn1, Igsf9, Ikzf2, Ikzf4, Il1rap, Il2, Il21r, Il36g, Il36rn, Il7r, Ino80d, Insr, Ints2, Ints6, Ipo7, Ipo9, Iqsec1, Iqsec3, Irag1, Ireb2, Irf2bp2, Irf8, Irs1, Irs2, Isy1,
ISY1-RAB43, Itga2, Itga4, Itga6, Itgae, Itih5, Itih6, Itk, Itpkc, Itpr1, Itpr2, Itpripl2, Iyd, Jade1, Jade3, Jam3, Jkamp, Jmjd1c, Jmjd4, Josd1, Jph3, Kank1, Kbtbd11, Kcmf1, Kcna1,
Kcna5, Kcna7, Kcnc1, Kcne4, Elk3, Kcnip4, Kcnj14, Kcnj2, Kcnj4, Kcnk15, Kcnk2, Kcnk5, Kcnma1, Kcnmb1, Kcnn3, Kcnq3, Kctd5, Kctd7, Kctd9, Kdm1b, Kdm5a, Kdm7a, KIAA0368, KIAA1147, KIAA1324L,
KIAA2026, Kif11, Kif16b, Kif1b, Kif21a, Kif24, Kif26a, Kif2a, Kitl, Klf10, Klf15, Klf16, Klf17, Klf5, Klhdc7a, Klhdc7b, Klhl12, Klhl14, Klhl23, Klhl24, Klhl28, Klhl31, Klhl5, Klk9, KLLN,
Kmt2b, Kndc1, Kras, Krt13, Krt79, Krt82, Krtap1-5, Krtap12-1, KRTAP12-2, KRTAP9-8, Ksr2, L2hgdh, L3mbtl3, Lacc1, Lair1, Lamc1, Lamp2, Lamtor3, Lancl3, Large1, Larp1, Lat, Lcor, Ldb3, Ldlrad2,
Ldlrad3, Lefty1, Leng8, Lep, Lgr4, Lgsn, Lhfpl3, Lin28b, Lin7c, Tgs1, LINC01465, Liph, Litaf, Lix1l, Lman1, Lnpk, Lonrf3, Lpgat1, Lratd1, Lrp11, Lrp2, Lrp6, Lrp8, Lrrc4, Lrrc57,
Lrrc8a, Lrrfip2, Lrrtm4, Ltbp2, Ltbp4, Luc7l3, Ly6e, Ly86, Lysmd1, Lztfl1, Mab21l1, Macc1, Macroh2a2, Mafg, MAGEA12, Magea3, Bap1, Magi3, Mamdc4, Maml1, Maml3, Man2a2, Manea, Map2k4, Map3k13,
Map3k2, Map7, Map7d3, Map9, Mapk10, Mapk14, Mapk8ip1, Mapkapk2, Mapkapk3, Mapkbp1, Marchf3, Marchf4, Marf1, Mark1, Mast4, Mblac2, Mbtd1, Mcf2l, Mcu, Mdfic, Mdm4, Med13, Med28, Mef2d, Mefv,
Megf11, Megf8, Mettl15, Mettl17, Mettl8, Mex3a, Mfap3l, Mfn1, Mfn2, Mfsd8, Mgam, Mga, Mgat3, Mgat4a, Mgme1, Mib1, Mical3, Mier3, Miga1, Mims2, Mios, Mlec, Mlh3, Mllt6, Mlst8, Mlxip,
Mmgt1, Mmp2, Mmp28, Mmp3, Mn1, Mnd1, Mob1b, Mob3c, Mpped2, Mrap2, Mrgprx2, Mrm1, Mro, Mrpl17, Mrpl35, Mrps16, Msc, Msl1, Msrb1, Msrb2, Msrb3, Mstn, Msx2, Mtf1, Mtg2,
Mtmr10, Mtmr3, Mtmr4, Mtmr6, Mtr, Mtss1, Mtss2, Mturn, Mtx3, Mybl1, Mybl2, Mycbp2, Myo10, Myo16, Myo3b, Myo5a, Myo6, Myom1, Myom2, N4bp1, Naa25, Naa30, Nacc2, Nadk2, Naga,
Nampt, Nanos1, Nap1l4, Napepld, Nat1, Nat8l, Nav1, Nav2, Ncald, Ncam2, Nceh1, Nckipsd, Ncoa3, Ncoa6, Ndc1, Ndrg3, Ndst1, Ndufb6, Nebl, Nedd1, Nedd4, Nedd9, Neil2, Nek11, Nek4,
Nelfa, Nell2, Neo1, Net1, Nexmif, Nfatc1, Nfatc2ip, Nfib, Nfkbil1, Nfkbiz, Nhlh1, Niban1, Niban2, Nipa1, Nipsnap2, Nkg7, Nmd3, Nme9, Nmt1, Nmt2, Nod2, Nolc1, Nos1ap, Notch2, Notch4,
Nova1, Nox4, Npc1, Npm2, Cnp, Nprl3, Nptxr, Nr1i2, Nr2c1, Nr2f2, Nr4a1, Nrbp2, Nrg1, Nrg3, Nrp1, Nsd2, Nsmce3, Nt5c1b, Nt5c2, Nt5c3, Ntn1, Ntrk2, Nuak1, Nucb1, Nufip2,
Nup98, Nxpe3, Nxph1, Nxph3, Nxt1, Nyap2, Oaz3, Obi1, Ocln, Oga, Ogdh, Ogg1, Olr1, Ophn1, Opn3, Oprl1, OR3A2, Or4c12, Or4n4, Orai1, Osbp, Osbpl10, Osbpl8, Otogl, Otp,
Otub2, Otud3, Otud7b, Otulin, Oxct1, P3h2, Pacsin2, Pafah1b1, Paip2, Paip2b, Pak6, Pakap, Pan3, Pank1, Panx2, Panx3, Papolb, Papolg, Pard3b, Parm1, Parp8, Parpbp, Parva, Pax3, Pbx1,
Pcdh15, Pcdh17, Pcdh18, Pcdh19, Pcdh7, Pcnp, Pcsk2, Pcsk6, Pdcd10, Pdcd2, Pdcd6ip, Pde1b, Pde2a, Pde4dip, Pdgfb, Pdha1, Pdia4, Pdia6, Pdk4, Pdpk1, Pdpn, Pdzd4, Pea15a, Peds1, Peli1,
Per3, Pex3, Pex7, Pfkfb2, Pgr, Phc3, Phf1, Phf14, Phf20l1, Phf21b, Phf23, Phip, Phka2, Phlda1, Phtf2, Pi15, Pianp, Picalm, Piga, Pigg, Pigk, Pigr, PIH1D3, Pik3r1, Pik3r4,
Pin4, Pisd, Pitpnb, Pitpnm2, Pitx2, Piwil1, Pja2, Pkia, Pkib, Pkn2, Pknox2, Plaa, Plaat5, Plag1, Plaur, Plcb2, Pld1, Plekha6, Plekha8, Plekhg1, Plekhm3, Plg, Plod3, Plp1, Plrg1,
Pls1, Plscr4, Plxna1, Pnma8a, Pnn, Pole3, Pole4, Poli, Polr2d, Polr3h, Pop5, Pou2f2, Ppa1, Ppat, Ppcs, Ppfia4, Ppl, Ppm1a, Ppme1, Ppp1cb, Ppp1r11, Ppp1r12b, Ppp1r14c, Ppp1r16b, Ppp1r3c,
Ppp1r9a, Ppp2r1b, Prdm10, Prdm13, Prdx6, Prelp, Prepl, Mbp, Prickle2, Prkag3, Prkce, Prkcq, Rax, Prlr, Prnd, Prpf39, Prpf4, Prps1, PRR34, Prrc1, Prrc2b, Prss35, Prune2, Prx, Psd3,
Psen1, Psma5, Ptafr, Ptar1, Ptbp3, Ptcd3, Ptgs1, Ptpn5, Ptpre, Ptprj, Ptpro, Pum1, Pus1, Pus3, Pvrig, Pwwp2a, Pxdc1, Pxylp1, Tns1, Pygo2, Qki, Qrsl1, Rab11fip4, Rab11fip5, Rab13,
Rab31, Rab3a, Rab3gap2, Rab3il1, Rab40c, Rab43, Rad18, Ralgapa2, Ralyl, Rangrf, Rap2b, Raph1, Rasgef1a, Rasgrp1, Rbfox2, Rbm12, Rbm15b, Rbm27, Rbm3, Rbm33, Rbm47, Rbm4b, Rbms3, Rbmx, Rbmx2,
Dsc1, Rcbtb1, Rcc1, Rcor1, Rcor2, Rcor3, Rdh10, Rdx, Recql5, Reep1, Reep3, Rem1, Reps2, Ret, Retreg3, Rev3l, Rffl, Rftn1, Rfx4, Rgma, Rgs5, Rhbdd1, Rhbdl2, Rhov, Rilp,
Rimkla, Rims3, Rin2, Rin3, Riok2, Riox2, Rita1, Rmnd5a, Rnf138, Rnf139, Rnf144b, Rnf145, Rnf187, Rnf2, Rnf38, Rnf44, Rnft2, Robo1, Robo2, Rora, Rp1l1, Rpa4, Rpap1, Rpe, Rpgrip1l,
RPL36A-HNRNPH2, Rpl39, Rpl3l, Rpp14, Rprd1a, Rps6ka2, Rps6ka3, Rps6kb1, Rrp7a, Rsad1, Rspo4, Rsu1, Rundc3b, Runx1t1, Runx2, Runx3, RUSC1-AS1, Rwdd2b, Cabp1, S1pr3, Samd12, Samd13, Samd4, Samsn1, Sap18,
Sarm1, Saxo2, Sc5d, Scamp3, Scamp5, Scd1, Scg3, Scly, Scml4, Scn2a, Scn4a, Sco2, Scyl1, Sdk1, Sdk2, Sec14l1, Selenoi, Selp, Sema3a, Sema3b, Sema4d, Sema5a, Sema5b, Sema6d, Sema7a,
Senp1, Senp5, Sepsecs, Septin11, Septin8, Serinc1, Serpina10, Sertad2, Setd1b, Wbp4, Sf3b3, Sftpa1, Sfxn3, Sgcb, Sgcd, Sgip1, Sgk2, Sgo1, Sh2d7, Sh3pxd2a, Sh3rf3, Shisa2, Shisa6, Shisa7, Shroom3,
Sidt1, Sim1, Sim2, Sipa1l2, Siral2, Sirt5, Sit1, Ska2, Skic2, Skida1, Skp1, Slamf6, Slc11a1, Slc11a2, Slc12a8, Slc15a2, Slc15a4, Slc16a6, Slc17a4, Slc17a9, Slc18b1, Slc19a2, Slc1a2, Slc22a16, SLC22A18AS,
Slc22a23, Slc23a1, Slc25a12, Slc25a13, Gda, Slc25a16, Slc25a21, Slc26a2, Slc26a4, Slc27a4, Slc28a3, Slc29a3, Slc2a12, Slc2a13, Slc30a8, Slc35d1, Slc35e1, Slc35f5, Slc39a10, Slc39a6, Slc41a2, Slc44a2, Slc45a1, Slc46a3, Slc48a1, Slc49a4,
Slc4a1, Slc4a1ap, Rft1, Slc52a3, Slc5a12, Slc6a14, Slc6a17, Slc6a6, Slc72a1, Slc7a1, Slc7a2, Slc7a6, Slco1c1, Slco3a1, Slfn5, Slitrk5, Smad3, Smarca1, Smarcd1, Smc1a, Smcr8, Smim20, Smndc1, Sms, Smurf1, Snap25,
Snapc3, Sncb, Snrpe, Snrpg, Snw1, Snx1, Snx16, Snx19, Snx27, Snx29, Snx4, Socs6, Sorcs2, Sox13, Sox6, Sp100, Sp4, Sp8, Spag6, Spag7, Spart, Spata13, Spata4, Spcs3, Spen,
Sphkap, Spink5, Spint1, Spmip8, Spock1, Spon1, Spout1, Sprn, Spry2, Spsb1, Spty2d1, Sqle, Srd5a3, Srl, SRRM5, Srsf10, Srxn1, Ss18l1, Sspn, Ssr1, Sstr1, St18, St3gal1, St3gal4, St6galnac3,
St8sia3, St8sia4, Stard13, Steap2, Stim1, Stimate, Stk4, Stoml3, Strbp, Strn, Stum, Stx16, Stx6, Stxbp3, Stxbp5l, Styx, Sulf1, Sumo3, Sun3, Supt3, Susd4, Susd6, Sv2a, Sv2b, Syap1,
Syde2, Syncrip, Syne1, Syngr1, Synj1, Synpo, Synpo2, Sypl2, Syt15, Syt4, Syt6, Taf1, Taf2, Tafa1, Taok1, Tatdn2, Tbc1d1, Tbc1d14, Tbc1d15, Tbc1d21, Tbc1d22a, Tbc1d4, Tbl2, Tbr1, Tbx21,
Tbx3, Tbx5, Tcap, Tcta, Tctn1, Tdg, Tdrd1, Tdrkh, Tead1, Tead2, Tedc1, Tenm1, Tenm4, Tent5b, Tent5c, Tet2, Tet3, Tff3, Tfrc, Tgfa, Tgfb1i1, Thnsl1, Thsd4, Thsd7a, Tigd5,
Timm22, Timp3, Tle3, Tlk2, Tll1, Tln2, Tlnrd1, Tm7sf3, Tm9sf3, Tmem106b, Tmem120b, Tmem131, Tmem132c, Tmem135, Tmem151b, Tmem182, Tmem186, Tmem192, Tmem218, Tmem220, Tmem231, Tmem240, Tmem263, Tmem33, Tmem38a,
Tmem62, Tmem82, Tmem92, Tmf1, Tmod3, Tmprss6, Tmsb4x, Tmtc1, Tmx4, Tnfaip1, Tnfaip3, Tnfrsf19, Tnfrsf9, Tnfsf11, Tnk2, Tnks, Tnks2, Tnni1, Tnp2, Tnpo1, Tnrc6a, Tnrc6b, Tom1l2, Tomm70a, Tor4a,
Tph2, Traf1, Traf3, Trak1, Tram2, Trappc3, Trerf1, Tril, Trim26, Trim3, Trim35, Trim36, Trim5, Trim67, Trp53i11, Trp53inp1, Trp53inp2, Trp53rkb, Trp73, Trpc3, Trpc5, Trpm8, Trps1, Tsc1, Tsc22d2,
Tsc22d3, Tshz2, Tspan9, Tstd2, Ttc33, Ttc9, Tti2, Tubg1, TVP23C-CDRT4, Txndc16, Txndc5, Txnrd2, U2surp, Uaca, Ubald1, Ubash3b, Ube2a, Ube2d2a, Ube2g1, Ube2k, Ube2l3, Ube3a, Ube3b, Ubiad1, Ubn2,
Ubp1, Ubr2, Ubr3, Ubxn4, Ubxn7, Uchl5, Ufm1, Ulk2, Ulk3, Unc119b, Unc13b, Unc45b, Unc5c, Unkl, Upf3b, Uqcrb, Urb2, Usf3, Ush1g, Usp30, Usp31, Usp33, Usp36, Usp47, Utp15,
Utp23, Utrn, Uvrag, Vamp7, Vangl1, Vax1, Vegfa, Vps13a, Vps16, Vps33a, Vps36, Vps53, Vrtn, Vstm4, Vwc2, Wac, Wbp11, Wdfy1, Wdhd1, Wdr20, Wdr26, Wdr77, Wdr82, Wee1, Wfikkn2,
Wnk1, Wnt16, Wnt2, Wnt4, Wnt7b, Wsb2, Wt1, Wtip, Wwc1, Wwc2, Xpnpep3, Xpo5, Xpo7, Xylt1, Yaf2, Yipf3, Yipf5, Yme1l1, Yod1, Ypel1, Yrdc, Ythdf3, Zap70, Zbtb14, Zbtb21,
Zbtb3, Zbtb33, Zbtb34, Zbtb43, Zbtb44, Zbtb46, Zbtb6, Zbtb7a, Zbtb8os, Zc3h12c, Zc3h12d, Zc3h13, Zc3h15, Zc3hav1, Zcchc2, Zdhhc15, Zdhhc20, Zdhhc21, Zdhhc3, Zdhhc8, Zeb2, Zer1, Zfand5, Zfp12, Zfp202,
Zfp217, Zfp219, Zfp30, Zfp322a, Zfp326, Zfp346, Zfp36l2, Zfp407, Zfp445, Zfp46, Zfp488, Zfp512b, Zfp516, Zfp518b, Zfp532, Zfp618, Zfp64, Zfp641, Zfp652, Zfp655, Zfp687, Zhx3, Zic4, Zik1, Zkscan1,
Zmat3, ZNF248, ZNF275, ZNF449, ZNF483, ZNF558, ZNF623, ZNF644, ZNF648, ZNF747, ZNF780B, ZNF831, Sp2, Zzz3

Set: mmu-miR-697
